nephronophthisis 16
Rattus norvegicus, Rat Genome Database disease ontology annotations

A nephronophthisis that has material basis in homozygous mutation in the ANKS6 gene on chromosome 9q22.

Identifier: DOID:0111124
Synonyms: ANKS6-RELATED CONDITION; NPHP16
Parent terms: is a nephronophthisis
Evidence codes: ISO sequence orthology

Genes annotated directly (1):
- Anks6 (ankyrin repeat and sterile alpha motif domain containing 6): ISO from OMIM; ISO from ClinVar PMID:17576681
